Organism: Homo sapiens
Source: Harmonizome dataset GO Biological Process Annotations
Set type: biological process
Association: gene-biological process associations from curated gene annotations
Measurement: association by literature curation

Genes (175):
ADAM17, ADAMTS12, ADAMTS3, ADAMTSL2, ADGRA2, AGT, AGTR2, ARNT, ASPN, AXIN1, BAMBI, BCL9, BCL9L, CASK, CAV2, CAV3, CCBE1, CD109, CD63, CDKN1C, CDKN2B, CHST11, CIDEA, CITED1, CITED2,
CNMD, CRIPTO, CTNNB1, CXCL13, DAB2, DAB2IP, DAND5, DSTYK, DUSP6, EID2, ENG, FAM20C, FAM89B, FBN1, FBN2, FGF1, FGF10, FGF16, FGF18, FGF2, FGF4, FGF9, FGFBP1, FGFBP3, FGFR2,
FLCN, FLT1, FUZ, FZD4, GATA3, GIPC1, GLG1, GPC1, GRB10, HHEX, HHIP, HIF1A, HIPK2, HRG, HSPA5, HTRA1, HTRA3, HTRA4, IL17F, IL1B, ING2, ITGA3, ITGA5, ITGA8, ITGB3,
LDLRAD4, LEMD3, LRG1, LRIT3, LTBP1, LTBP4, MEN1, MMRN2, MT3, MTMR4, MYO1C, MYOCD, MYOF, NEDD4, NEDD4L, NGF, NGFR, NKX2-1, NOG, NPNT, NPTN, NREP, OFD1, ONECUT1, ONECUT2,
OTX2, PBLD, PDCD6, PDGFB, PDPK1, PEG10, PIN1, PMEPA1, PPM1A, PPP1CA, PPP1CB, PPP1CC, PPP1R15A, PRDM14, PRDM16, PRKCB, PRKD2, PTPN1, RNF111, RPS27A, RUNX2, SIRT1, SKI, SKIL, SKOR1,
SKOR2, SLC9A6, SLIT2, SMAD2, SMAD3, SMAD4, SMAD6, SMAD7, SMURF1, SMURF2, SNW1, SNX25, SNX6, SOX11, SPRY1, SPRY2, STK11, STRAP, STUB1, SULF1, SULF2, TCF7L2, TGFB1, TGFB1I1, TGFB3,
TGFBR1, TGFBR2, TGFBR3, THBS1, TMEM204, TP53, TRIM33, UBA52, UBB, UBC, UCHL5, ULK1, USP15, VASN, VEGFA, VEGFC, VTN, WNT1, WNT4, WNT5A, XDH, XPO1, ZEB1, ZFYVE9, ZNF703

Gene list: regulation of cellular response to growth factor stimulus
Any process that modulates the rate, frequency, or extent of a change in state or activity of a cell (in terms of movement, secretion, enzyme production, gene expression, etc.) as a result of a growth factor stimulus. (Gene Ontology, GO_0090287)
Link: http://amigo.geneontology.org/amigo/term/GO:0090287
